# regulation of cell adhesion molecule production

Organism: Homo sapiens
Source: Gene Ontology annotations
Aspect: biological process
Evidence codes: IMP mutant phenotype

Any process that modulates the rate, frequency or extent of cell adhesion molecule production. Cell adhesion molecule production is the appearance of a cell adhesion molecule as a result of its biosynthesis or a decrease in its catabolism.

Genes annotated directly (1):
- FUT7 (fucosyltransferase 7): involved in, IMP PMID:8666674

Further genes annotated to more specific terms (17):
MIR520C, MIR221, MIR20A, MIR506, MIR1298, MIR27B, APOA1, MIR206, MIR101-1, MIR222, IL1B, CXCL8, MIR146A, NOTCH4, MIR374A, NOTCH1, MIR144

Identifier: GO:0060353
Parent terms: is a regulation of cellular process
Regulates: regulates cell adhesion molecule production
Child terms with annotated genes: negative regulation of cell adhesion molecule production (13); positive regulation of cell adhesion molecule production (4)
